Organism: Homo sapiens
Source: Enrichr library Orphanet Augmented 2021
Set type: genes associated with a disease
Resource: http://www.orphadata.org/

Genes (101):
- CCT6A (chaperonin containing TCP1 subunit 6A)
- KDM1A (lysine demethylase 1A)
- CDCA2 (cell division cycle associated 2)
- CSE1L (chromosome segregation 1 like)
- RAD51AP1 (RAD51 associated protein 1)
- WDR12 (WD repeat domain 12)
- CTPS1 (CTP synthase 1)
- TSR1 (TSR1 ribosome maturation factor)
- BUB1B (BUB1 mitotic checkpoint serine/threonine kinase B)
- RPF2 (ribosome production factor 2 homolog)
- WDHD1 (WD repeat and HMG-box DNA binding protein 1)
- NPM1 (nucleophosmin 1)
- HSPA4 (heat shock protein family A (Hsp70) member 4)
- IPO5 (importin 5)
- DDX1 (DEAD-box helicase 1)
- HSPA9 (heat shock protein family A (Hsp70) member 9)
- KIF2C (kinesin family member 2C)
- CSNK2A1 (casein kinase 2 alpha 1)
- AGPAT5 (1-acylglycerol-3-phosphate O-acyltransferase 5)
- PSMD14 (proteasome 26S subunit, non-ATPase 14)
- CCT7 (chaperonin containing TCP1 subunit 7)
- PBK (PDZ binding kinase)
- POGLUT2 (protein O-glucosyltransferase 2)
- TPX2 (TPX2 microtubule nucleation factor)
- GNL3 (G protein nucleolar 3)
- TTK (TTK protein kinase)
- CCNA2 (cyclin A2)
- CCT5 (chaperonin containing TCP1 subunit 5)
- PPIL1 (peptidylprolyl isomerase like 1)
- EXTL2 (exostosin like glycosyltransferase 2)
- INTS13 (integrator complex subunit 13)
- FARSB (phenylalanyl-tRNA synthetase subunit beta)
- GARS1 (glycyl-tRNA synthetase 1)
- CCT8 (chaperonin containing TCP1 subunit 8)
- UCK2 (uridine-cytidine kinase 2)
- DCUN1D5 (defective in cullin neddylation 1 domain containing 5)
- HSPD1 (heat shock protein family D (Hsp60) member 1)
- GLO1 (glyoxalase I)
- GCSH (glycine cleavage system protein H)
- DLAT (dihydrolipoamide S-acetyltransferase)
- TCP1 (t-complex 1)
- SLC16A1 (solute carrier family 16 member 1)
- PUS7 (pseudouridine synthase 7)
- MAD2L1 (mitotic arrest deficient 2 like 1)
- CDC6 (cell division cycle 6)
- PSMG1 (proteasome assembly chaperone 1)
- CDK1 (cyclin dependent kinase 1)
- CCNB1 (cyclin B1)
- NOLC1 (nucleolar and coiled-body phosphoprotein 1)
- C1QBP (complement C1q binding protein)
- TMEM97 (transmembrane protein 97)
- GMNN (geminin DNA replication inhibitor)
- IPO7 (importin 7)
- NME1 (NME/NM23 nucleoside diphosphate kinase 1)
- LRRC40 (leucine rich repeat containing 40)
- ALDH1B1 (aldehyde dehydrogenase 1 family member B1)
- LIN9 (lin-9 DREAM MuvB core complex component)
- SERBP1 (SERPINE1 mRNA binding protein 1)
- PPAT (phosphoribosyl pyrophosphate amidotransferase)
- IARS1 (isoleucyl-tRNA synthetase 1)
- SLC39A14 (solute carrier family 39 member 14)
- TICRR (TOPBP1 interacting checkpoint and replication regulator)
- PSAT1 (phosphoserine aminotransferase 1)
- EPRS1 (glutamyl-prolyl-tRNA synthetase 1)
- KLHL23 (kelch like family member 23)
- MTHFD1L (methylenetetrahydrofolate dehydrogenase (NADP+ dependent) 1 like)
- PSMD1 (proteasome 26S subunit, non-ATPase 1)
- CCT4 (chaperonin containing TCP1 subunit 4)
- CHCHD3 (coiled-coil-helix-coiled-coil-helix domain containing 3)
- AHCY (adenosylhomocysteinase)
- DEPDC1 (DEP domain containing 1)
- RANBP1 (RAN binding protein 1)
- MCM4 (minichromosome maintenance complex component 4)
- TEAD4 (TEA domain transcription factor 4)
- RAD54B (RAD54 homolog B)
- HSP90AB1 (heat shock protein 90 alpha family class B member 1)
- ABCE1 (ATP binding cassette subfamily E member 1)
- VDAC1 (voltage dependent anion channel 1)
- NLN (neurolysin)
- METAP2 (methionyl aminopeptidase 2)
- SPDL1 (spindle apparatus coiled-coil protein 1)
- HMMR (hyaluronan mediated motility receptor)
- HDAC2 (histone deacetylase 2)
- RAN (RAN, member RAS oncogene family)
- CCT3 (chaperonin containing TCP1 subunit 3)
- PAICS (phosphoribosylaminoimidazole carboxylase and phosphoribosylaminoimidazolesuccinocarboxamide synthase)
- KPNA2 (karyopherin subunit alpha 2)
- TMEM237 (transmembrane protein 237)
- TARS1 (threonyl-tRNA synthetase 1)
- UBE2T (ubiquitin conjugating enzyme E2 T)
- CDC25A (cell division cycle 25A)
- MRPL19 (mitochondrial ribosomal protein L19)
- NDC1 (NDC1 transmembrane nucleoporin)
- LRPPRC (leucine rich pentatricopeptide repeat containing)
- CCT2 (chaperonin containing TCP1 subunit 2)
- DSCC1 (DNA replication and sister chromatid cohesion 1)
- GART (phosphoribosylglycinamide formyltransferase, phosphoribosylglycinamide synthetase, phosphoribosylaminoimidazole synthetase)
- OLA1 (Obg like ATPase 1)
- RRM1 (ribonucleotide reductase catalytic subunit M1)
- CALU (calumenin)
- MRPL3 (mitochondrial ribosomal protein L3)

Set: Ketoacidosis due to monocarboxylate transporter-1 deficiency ORPHA:438075
